GO term: positive regulation of clathrin coat assembly
Species: Rattus norvegicus
Database: Gene Ontology annotations
Description: Any process that activates or increases the frequency, rate or extent of clathrin coat assembly.
Identifier: GO:1905445
Synonyms: positive regulation of clathrin cage assembly; up regulation of clathrin cage assembly; up regulation of clathrin coat assembly; up-regulation of clathrin cage assembly; up-regulation of clathrin coat assembly; upregulation of clathrin cage assembly
Parent terms: is a positive regulation of protein-containing complex assembly; is a regulation of clathrin coat assembly
Regulates: positively regulates clathrin coat assembly
Aspect: biological process
Evidence codes: IDA direct assay; IEA electronic annotation; ISO sequence orthology

Genes annotated directly (2):
- Caly (calcyon neuron-specific vesicular protein): involved in, IDA PMID:16595675
- Hip1r (huntingtin interacting protein 1 related): involved in, IEA; ISO
